PIGR (Homo sapiens): relations recorded in curated interaction databases

PIGR interacts with ACACA (BioGRID) [PMID 34638806]; AEBP2 (IntAct/BioGRID) [PMID 27705803]; AP1M1 (HPRD) [PMID 10809756]; ARMC6 (BioGRID) [PMID 33961781]; ATP11C (BioGRID) [PMID 33961781]; C10orf53 (BioGRID) [PMID 33961781]; CCL5 (HPRD) [PMID 11509627]; CD79A (HPRD) [PMID 7989333]; CDK6 (IntAct/BioGRID) [PMID 23602568]; CHAC2 (BioGRID) [PMID 33961781]; CLCN2 (BioGRID) [PMID 33961781]; CLK1 (IntAct/BioGRID) [PMID 32707033]; COG2 (BioGRID) [PMID 33961781]; COMMD1 (BioGRID) [PMID 33961781]; CRYGN (BioGRID) [PMID 33961781]; CSNK2A2 (BioGRID) [PMID 35271311]; CUL4A (BioGRID) [PMID 32235678]; DDX31 (IntAct/BioGRID) [PMID 28514442, 33961781]; DDX39B (BioGRID) [PMID 32989256]; DDX3X (BioGRID) [PMID 34445801]; DYNLL1 (IntAct/BioGRID) [PMID 20360068]; EBF2 (BioGRID) [PMID 33961781]; EEF1A2 (BioGRID) [PMID 34638806]; EGFL8 (BioGRID) [PMID 33961781]; EPB41L3 (BioGRID) [PMID 34638806].
PIGR interacts with FANCD2 (BioGRID) [PMID 31180492]; FCN1 (BioGRID) [PMID 33961781]; FKBP14 (BioGRID) [PMID 33961781]; FLNA (BioGRID) [PMID 34638806]; FN3KRP (BioGRID) [PMID 26186194]; FNDC5 (BioGRID) [PMID 33961781]; FOXN3 (BioGRID) [PMID 33961781]; FOXO1 (BioGRID) [PMID 36964488]; FRMD1 (IntAct/BioGRID) [PMID 28514442, 33961781]; GJB5 (BioGRID) [PMID 33961781]; GKN1 (IntAct/BioGRID) [PMID 28514442]; GNG8 (BioGRID) [PMID 33961781]; GOLGA8A (BioGRID) [PMID 33961781]; GTF2B (IntAct/BioGRID) [PMID 26186194, 28514442, 33961781]; H4C1 (BioGRID) [PMID 34638806]; H4C11 (BioGRID) [PMID 34638806]; H4C12 (BioGRID) [PMID 34638806]; H4C13 (BioGRID) [PMID 34638806]; H4C14 (BioGRID) [PMID 34638806]; H4C15 (BioGRID) [PMID 34638806]; H4C16 (BioGRID) [PMID 34638806]; H4C2 (BioGRID) [PMID 34638806]; H4C3 (BioGRID) [PMID 34638806]; H4C4 (BioGRID) [PMID 34638806]; H4C5 (BioGRID) [PMID 34638806].
PIGR interacts with H4C6 (BioGRID) [PMID 34638806]; H4C8 (BioGRID) [PMID 34638806]; H4C9 (BioGRID) [PMID 34638806]; HBM (IntAct/BioGRID) [PMID 28514442, 33961781]; HBQ1 (BioGRID) [PMID 33961781]; HINT2 (BioGRID) [PMID 33961781]; HNRNPH1 (BioGRID) [PMID 34638806]; HSF1 (BioGRID) [PMID 36339263]; HVCN1 (IntAct/BioGRID) [PMID 26186194, 28514442]; ICE2 (IntAct/BioGRID) [PMID 26186194, 28514442, 33961781]; ITLN2 (BioGRID) [PMID 33961781]; ITPRID2 (IntAct/BioGRID) [PMID 26186194, 28514442, 33961781]; KCTD21 (BioGRID) [PMID 31685809]; KLF15 (BioGRID) [PMID 33961781]; KLK10 (BioGRID) [PMID 33961781]; KMT2C (BioGRID) [PMID 34638806]; KRT1 (BioGRID) [PMID 34638806]; KRT10 (BioGRID) [PMID 34638806]; KRT2 (BioGRID) [PMID 34638806]; KRT9 (BioGRID) [PMID 34638806]; LAMA2 (BioGRID) [PMID 34638806]; LGALS1 (BioGRID) [PMID 33961781]; LNX1 (BioGRID) [PMID 29121065]; LOXL4 (BioGRID) [PMID 33961781]; LRRC8E (BioGRID) [PMID 33961781].
PIGR interacts with LUM (BioGRID) [PMID 34638806]; MAGEB4 (BioGRID) [PMID 33961781]; MAPK15 (BioGRID) [PMID 23602568]; MCCC1 (BioGRID) [PMID 34638806]; MIS12 (IntAct/BioGRID) [PMID 20360068]; MYRFL (BioGRID) [PMID 34638806]; NBEA (BioGRID) [PMID 34638806]; NHLRC2 (BioGRID) [PMID 31594818]; NINL (BioGRID) [PMID 26485645]; NOTCH2 (BioGRID) [PMID 34638806]; NOX4 (BioGRID) [PMID 33961781]; NPB (IntAct/BioGRID) [PMID 28514442, 33961781]; NUMA1 (BioGRID) [PMID 34638806]; NXT1 (BioGRID) [PMID 33961781]; PABIR3 (BioGRID) [PMID 33961781]; PC (BioGRID) [PMID 34638806]; PCCA (BioGRID) [PMID 34638806]; PCK2 (IntAct/BioGRID) [PMID 28514442]; PIK3CA (IntAct/BioGRID) [PMID 34591612]; PLEKHG6 (IntAct/BioGRID) [PMID 28514442]; PMEPA1 (BioGRID) [PMID 33961781]; PML (BioGRID) [PMID 34795231]; POTEF (BioGRID) [PMID 34638806]; PRDX1 (BioGRID) [PMID 34638806]; PRKAA2 (BioGRID) [PMID 31900314].
PIGR interacts with PRKAB2 (BioGRID) [PMID 31900314]; PRKX (BioGRID) [PMID 33961781]; PRSS58 (BioGRID) [PMID 34638806]; RAB11FIP1 (BioGRID) [PMID 34638806]; RAB11FIP5 (BioGRID) [PMID 34638806]; RAB3B (BioGRID/HPRD) [PMID 11832247]; RAD21 (BioGRID) [PMID 22145905]; RANBP9 (BioGRID) [PMID 35833506]; RHOBTB1 (IntAct/BioGRID) [PMID 28514442]; RIBC1 (BioGRID) [PMID 33961781]; RING1 (BioGRID) [PMID 33961781]; RPL11 (BioGRID) [PMID 34638806]; SCAMP2 (BioGRID) [PMID 33961781]; SCRIB (BioGRID) [PMID 34638806]; SDHB (BioGRID) [PMID 34638806]; SEC24C (BioGRID) [PMID 34638806]; SFXN4 (BioGRID) [PMID 33961781]; SGK1 (IntAct/BioGRID) [PMID 17353931]; SLC3A2 (BioGRID) [PMID 34638806]; SLITRK2 (BioGRID) [PMID 33961781]; SMAD6 (BioGRID) [PMID 24850914]; SNRPF (IntAct/BioGRID) [PMID 28514442]; SNX27 (IntAct/BioGRID) [PMID 28514442, 33961781]; SPNS3 (BioGRID) [PMID 33961781]; STK11 (BioGRID) [PMID 33961781].
PIGR interacts with STK4 (IntAct) [PMID 23386615]; TATDN1 (BioGRID) [PMID 34638806]; TIMM10 (BioGRID) [PMID 33961781]; TMEM131L (BioGRID) [PMID 34638806]; TMEM176B (BioGRID) [PMID 33961781]; TMEM237 (IntAct/BioGRID) [PMID 26186194, 28514442, 33961781]; TNIP1 (BioGRID) [PMID 36898370]; TUBA1B (BioGRID) [PMID 34638806]; TUBB (BioGRID) [PMID 34638806]; TUFM (BioGRID) [PMID 34638806]; TWF1 (BioGRID) [PMID 33961781]; UCP2 (IntAct/BioGRID) [PMID 26186194, 28514442]; UGT3A2 (BioGRID) [PMID 34638806]; USB1 (BioGRID) [PMID 33961781]; ZDHHC19 (BioGRID) [PMID 33961781]; ZNF202 (BioGRID) [PMID 34638806]; ZNF491 (IntAct/BioGRID) [PMID 28514442]; ZNF598 (BioGRID) [PMID 28685749]; ZNF695 (BioGRID) [PMID 33961781].